Organism: Macaca mulatta
Source: Gene Ontology annotations
Aspect: molecular function
Evidence codes: IBA biological aspect of ancestor; IEA electronic annotation

Genes annotated directly (1):
- IDS (iduronate 2-sulfatase): enables, IEA; IBA

GO term: iduronate-2-sulfatase activity
Catalysis of the hydrolysis of the 2-sulfate groups of the L-iduronate 2-sulfate units of dermatan sulfate, heparan sulfate and heparin.
Identifier: GO:0004423
Synonyms: iduronate-2-sulphatase activity
Parent terms: is a sulfuric ester hydrolase activity
